Cytosolic tryptophan-cca transfer rnas (TRNA-C-TRP-CCA)
Drosophila melanogaster, FlyBase gene groups

Identifier: FBgg0000453
Parent terms: subgroup of Cytosolic tryptophan transfer rnas (TRNA-C-TRP)

Members (8):
tRNA:Trp-CCA-1-1, tRNA:Trp-CCA-1-2, tRNA:Trp-CCA-2-1, tRNA:Trp-CCA-2-2, tRNA:Trp-CCA-2-3, tRNA:Trp-CCA-2-4, tRNA:Trp-CCA-2-5, tRNA:Trp-CCA-2-6
